Organism: Saccharomyces cerevisiae S288C
Source: Gene Ontology annotations
Aspect: molecular function
Evidence codes: IBA biological aspect of ancestor; IDA direct assay; IEA electronic annotation

Genes annotated directly (5):
- SPO75 (Spo75p): enables, IEA; IBA
- CSC1 (Csc1p): enables, IDA PMID:24503647; IDA (part of monoatomic cation transport) PMID:24503647; IEA; IBA
- RSN1 (Rsn1p): enables, IEA; IBA
- PHM7 (Phm7p): enables, IEA; IBA
- YVC1 (Yvc1p): enables, IDA PMID:1700419

GO term: calcium-activated cation channel activity
Enables the transmembrane transfer of an inorganic cation by a channel that opens when a calcium cation has been bound by the channel complex or one of its constituent parts.
Identifier: GO:0005227
Synonyms: calcium activated cation channel activity
Parent terms: is a monoatomic ion-gated channel activity; is a ligand-gated monoatomic cation channel activity
